Organism: Arabidopsis thaliana
Source: Plant Cistrome DAP-seq (O'Malley et al. 2016) (part 2 of 2)
Assay: DAP-seq on native, methylated leaf genomic DNA
Peaks: 11654
Target rule: peak summit from 1,000 bp upstream to 200 bp downstream of the gene start

Genes with a peak near their start, continued:
AT4G11216, AT4G11340, AT4G11745, AT4G11876, AT4G11910, AT4G12005, AT4G12010, AT4G12115, AT4G12150, AT4G12405, AT4G12450, AT4G12640, AT4G12710, AT4G12735, AT4G13150, AT4G13170, AT4G13370, AT4G13400, AT4G13540, AT4G13965, AT4G13970, AT4G13990, AT4G14000, AT4G14050, AT4G14165,
AT4G14240, AT4G14342, AT4G14345, AT4G14380, AT4G14403, AT4G14990, AT4G15450, AT4G15953, AT4G16024, AT4G16040, AT4G16045, AT4G16105, AT4G16165, AT4G16400, AT4G16430, AT4G16563, AT4G16610, AT4G16630, AT4G16745, AT4G17000, AT4G17080, AT4G17350, AT4G17410, AT4G17453, AT4G17520,
AT4G17660, AT4G17690, AT4G17718, AT4G17850, AT4G17900, AT4G18280, AT4G18310, AT4G18395, AT4G18422, AT4G18460, AT4G18465, AT4G18840, AT4G19006, AT4G19060, AT4G19150, AT4G19240, AT4G19420, AT4G20040, AT4G20115, AT4G20210, AT4G20220, AT4G20230, AT4G20480, AT4G20840, AT4G20860,
AT4G21366, AT4G21460, AT4G21870, AT4G21880, AT4G21903, AT4G21926, AT4G21970, AT4G22165, AT4G22170, AT4G22285, AT4G22305, AT4G22430, AT4G22505, AT4G22560, AT4G22580, AT4G22740, AT4G22758, AT4G23520, AT4G23530, AT4G23540, AT4G23610, AT4G23760, AT4G23780, AT4G23870, AT4G24030,
AT4G24050, AT4G24160, AT4G24565, AT4G24644, AT4G24810, AT4G24820, AT4G25170, AT4G25435, AT4G25585, AT4G25707, AT4G25730, AT4G25930, AT4G25940, AT4G25980, AT4G26030, AT4G26120, AT4G26180, AT4G26350, AT4G26470, AT4G26542, AT4G26675, AT4G26960, AT4G27050, AT4G27280, AT4G27415,
AT4G27435, AT4G27450, AT4G27654, AT4G27720, AT4G28740, AT4G28800, AT4G28811, AT4G28840, AT4G28915, AT4G29240, AT4G29270, AT4G29310, AT4G29440, AT4G29548, AT4G29550, AT4G29850, AT4G30825, AT4G30910, AT4G30993, AT4G31200, AT4G31210, AT4G31320, AT4G31690, AT4G31760, AT4G31875,
AT4G31880, AT4G31960, AT4G32080, AT4G32110, AT4G32120, AT4G32160, AT4G32190, AT4G32272, AT4G32785, AT4G33390, AT4G33625, AT4G33760, AT4G33810, AT4G33900, AT4G33920, AT4G33960, AT4G33970, AT4G33985, AT4G34272, AT4G34310, AT4G34380, AT4G34450, AT4G34540, AT4G34550, AT4G34630,
AT4G34930, AT4G35025, AT4G35120, AT4G35200, AT4G35210, AT4G35220, AT4G35360, AT4G35530, AT4G35655, AT4G35680, AT4G35690, AT4G35710, AT4G35820, AT4G35870, AT4G35985, AT4G35987, AT4G36500, AT4G36580, AT4G36590, AT4G36600, AT4G36648, AT4G36660, AT4G36791, AT4G36850, AT4G36925,
AT4G37130, AT4G37170, AT4G37175, AT4G37250, AT4G37409, AT4G37420, AT4G37550, AT4G37685, AT4G37810, AT4G37860, AT4G37900, AT4G37920, AT4G38080, AT4G38100, AT4G38260, AT4G38340, AT4G38490, AT4G38520, AT4G38730, AT4G38840, AT4G38870, AT4G39050, AT4G39170, AT4G39360, AT4G39560,
AT4G39720, AT4G39838, AT4G39970, AT4G40030, AT4G40065, AT4G40070, AT5G01010, AT5G01110, AT5G01120, AT5G02070, AT5G02240, AT5G02450, AT5G02570, AT5G02730, AT5G02740, AT5G02930, AT5G03030, AT5G03220, AT5G03230, AT5G03250, AT5G03320, AT5G03430, AT5G03500, AT5G03545, AT5G03705,
AT5G03980, AT5G03990, AT5G04045, AT5G04170, AT5G04680, AT5G04830, AT5G04840, AT5G04920, AT5G04980, AT5G05110, AT5G05240, AT5G05350, AT5G05430, AT5G05570, AT5G05670, AT5G05750, AT5G06010, AT5G06030, AT5G06210, AT5G06220, AT5G06265, AT5G06280, AT5G06540, AT5G06700, AT5G06750,
AT5G06755, AT5G06790, AT5G06930, AT5G06970, AT5G06980, AT5G06990, AT5G07040, AT5G07570, AT5G07580, AT5G07675, AT5G07740, AT5G07760, AT5G07960, AT5G07980, AT5G08055, AT5G08110, AT5G08180, AT5G08310, AT5G08320, AT5G08391, AT5G08400, AT5G08450, AT5G08500, AT5G08560, AT5G09270,
AT5G09800, AT5G09960, AT5G10040, AT5G10070, AT5G10080, AT5G10110, AT5G10150, AT5G10340, AT5G10580, AT5G10800, AT5G11140, AT5G11230, AT5G11310, AT5G11360, AT5G11370, AT5G11416, AT5G11425, AT5G11550, AT5G11880, AT5G11960, AT5G12000, AT5G12010, AT5G12070, AT5G12410, AT5G12450,
AT5G12890, AT5G12900, AT5G12920, AT5G13030, AT5G13070, AT5G13100, AT5G13210, AT5G13260, AT5G13400, AT5G13520, AT5G13810, AT5G13830, AT5G14210, AT5G14330, AT5G14530, AT5G14590, AT5G14600, AT5G14890, AT5G14920, AT5G14970, AT5G15050, AT5G15140, AT5G15190, AT5G15200, AT5G15581,
AT5G15740, AT5G15780, AT5G15845, AT5G15910, AT5G16010, AT5G16120, AT5G16200, AT5G16230, AT5G16340, AT5G16380, AT5G16410, AT5G16420, AT5G16590, AT5G16640, AT5G16960, AT5G17010, AT5G17370, AT5G17500, AT5G17910, AT5G18362, AT5G18390, AT5G18407, AT5G18470, AT5G18475, AT5G18510,
AT5G18630, AT5G18760, AT5G18770, AT5G18880, AT5G18910, AT5G18920, AT5G18970, AT5G19030, AT5G19420, AT5G19430, AT5G19490, AT5G19500, AT5G19630, AT5G19700, AT5G19920, AT5G20160, AT5G20220, AT5G20550, AT5G20560, AT5G20740, AT5G20860, AT5G20950, AT5G20970, AT5G21020, AT5G21080,
AT5G21090, AT5G21280, AT5G21940, AT5G22180, AT5G22280, AT5G22355, AT5G22430, AT5G22490, AT5G22890, AT5G23380, AT5G23470, AT5G23510, AT5G23540, AT5G23575, AT5G23650, AT5G23830, AT5G23970, AT5G24040, AT5G24080, AT5G24170, AT5G24320, AT5G24340, AT5G24350, AT5G24450, AT5G24510,
AT5G24830, AT5G24870, AT5G24980, AT5G25020, AT5G25040, AT5G25270, AT5G25425, AT5G25475, AT5G25500, AT5G25520, AT5G25580, AT5G25940, AT5G26080, AT5G26200, AT5G26680, AT5G26730, AT5G27220, AT5G27280, AT5G27290, AT5G27300, AT5G27920, AT5G28000, AT5G28150, AT5G28160, AT5G28210,
AT5G28442, AT5G28690, AT5G28750, AT5G32440, AT5G32470, AT5G33355, AT5G33393, AT5G34930, AT5G35320, AT5G35405, AT5G35450, AT5G35460, AT5G35525, AT5G35580, AT5G35605, AT5G35690, AT5G35695, AT5G35830, AT5G35945, AT5G35960, AT5G37000, AT5G37030, AT5G37450, AT5G37480, AT5G37485,
AT5G37490, AT5G37540, AT5G37610, AT5G37750, AT5G37930, AT5G38010, AT5G38090, AT5G38130, AT5G38212, AT5G38260, AT5G38320, AT5G38580, AT5G38680, AT5G38730, AT5G38895, AT5G38960, AT5G39240, AT5G39350, AT5G39920, AT5G39940, AT5G40000, AT5G40020, AT5G40150, AT5G40155, AT5G40250,
AT5G40720, AT5G40790, AT5G40900, AT5G41060, AT5G41071, AT5G41110, AT5G41250, AT5G41300, AT5G41460, AT5G41470, AT5G41590, AT5G41614, AT5G41630, AT5G41810, AT5G41960, AT5G41980, AT5G42070, AT5G42250, AT5G42320, AT5G42470, AT5G42570, AT5G42610, AT5G42740, AT5G42965, AT5G43040,
AT5G43120, AT5G43175, AT5G43520, AT5G43550, AT5G43590, AT5G43670, AT5G43790, AT5G43920, AT5G43950, AT5G44080, AT5G44265, AT5G44290, AT5G44360, AT5G44400, AT5G44440, AT5G44520, AT5G44540, AT5G44600, AT5G44760, AT5G44820, AT5G44830, AT5G44850, AT5G44980, AT5G45210, AT5G45230,
AT5G45290, AT5G45580, AT5G45650, AT5G45730, AT5G45760, AT5G45790, AT5G45840, AT5G45850, AT5G46160, AT5G46420, AT5G46500, AT5G46874, AT5G46990, AT5G47030, AT5G47190, AT5G47250, AT5G47260, AT5G47430, AT5G47435, AT5G47440, AT5G47480, AT5G47620, AT5G47660, AT5G47730, AT5G47740,
AT5G47830, AT5G47900, AT5G48020, AT5G48270, AT5G48335, AT5G48350, AT5G48370, AT5G48440, AT5G48490, AT5G48500, AT5G48530, AT5G48655, AT5G48960, AT5G49000, AT5G49200, AT5G49210, AT5G49215, AT5G49280, AT5G49380, AT5G49390, AT5G49448, AT5G49470, AT5G49500, AT5G49525, AT5G49530,
AT5G49760, AT5G49780, AT5G50040, AT5G50220, AT5G50335, AT5G50760, AT5G50970, AT5G51000, AT5G51010, AT5G51080, AT5G51140, AT5G51280, AT5G51420, AT5G51490, AT5G51730, AT5G51780, AT5G51910, AT5G52130, AT5G52160, AT5G52180, AT5G52370, AT5G52380, AT5G52390, AT5G52410, AT5G52500,
AT5G52650, AT5G52700, AT5G52740, AT5G52901, AT5G52970, AT5G52975, AT5G53260, AT5G53270, AT5G53320, AT5G53330, AT5G53451, AT5G53500, AT5G53610, AT5G53680, AT5G53730, AT5G53920, AT5G54030, AT5G54040, AT5G54095, AT5G54215, AT5G54300, AT5G54350, AT5G54531, AT5G54790, AT5G54865,
AT5G54870, AT5G55040, AT5G55220, AT5G55330, AT5G55340, AT5G55520, AT5G55620, AT5G55660, AT5G56220, AT5G56570, AT5G56745, AT5G57150, AT5G57340, AT5G57570, AT5G57610, AT5G57625, AT5G57640, AT5G57700, AT5G57710, AT5G57720, AT5G57730, AT5G57760, AT5G57890, AT5G57960, AT5G57970,
AT5G58005, AT5G58340, AT5G58400, AT5G58495, AT5G58660, AT5G58790, AT5G58930, AT5G59050, AT5G59055, AT5G59480, AT5G59662, AT5G59670, AT5G59690, AT5G59950, AT5G60070, AT5G60130, AT5G60140, AT5G60285, AT5G60290, AT5G60310, AT5G60370, AT5G60470, AT5G60548, AT5G60553, AT5G60990,
AT5G61050, AT5G61100, AT5G61412, AT5G61550, AT5G61710, AT5G61890, AT5G62110, AT5G62330, AT5G62340, AT5G62440, AT5G62460, AT5G62623, AT5G62750, AT5G62760, AT5G62770, AT5G63020, AT5G63060, AT5G63063, AT5G63065, AT5G63168, AT5G63280, AT5G63740, AT5G63990, AT5G64250, AT5G64320,
AT5G64380, AT5G64420, AT5G64640, AT5G64690, AT5G65130, AT5G65300, AT5G65445, AT5G65480, AT5G65500, AT5G66005, AT5G66010, AT5G66050, AT5G66053, AT5G66080, AT5G66240, AT5G66260, AT5G66270, AT5G66560, AT5G66780, AT5G66817, AT5G66960, AT5G66985, AT5G67000, AT5G67020, AT5G67410,
ATAF1, ATARCA, AtATG18a, ATATH8, ATAUX2-11, ATC, ATCES1, ATCHR12, ATCSA-1, ATCSLA09, ATCSLB05, ATDAD1, ATECP31, ATG3, ATG8B, ATH13, ATH9, AtIPCS3, ATJ6, ATK4, ATL2, ATL3, ATMND1, ATMPK13, ATN1,
ATPC1, ATPMEPCRB, ATPQ, ATPXG2, ATRBP45C, ATSERAT3;1, ATSMC2, ATSTE14B, ATTPS6, ATX1, ATXR6, AUG2, AVA-P2, BAM3, BAP2, BARS1, BAS, BB, BBX10, BBX15, BBX16, BBX27, BBX28, BCA4, BCDH BETA1,
BEN1, BG5, BGAL14, BGLU1, BGLU19, BGLU21, BGLU28, BGLU34, BGLU44, BGLU7, bHLH093, BHLH101, bHLH104, BIM3, BIR1, BKI1, BLH1, BLH6, BLT, BNQ2, BOP1, BOP2, BOR5, BPM2, BR6OX1,
BRD4, BRU6, BSK3, BSK4, BSK8, BSK9, BUBR1, bZIP1, BZIP53, bZIP58, bZIP7, BZO2H3, CAB1, CAC1, CAF1b, CAM1, CAM6, CAMBP25, Cand2, Cand3, Cand7, CAX3, CAX9, CBF1, CBF2,
CCC1, CCR1, CCR2, CCT1, CDPK1, CDSP32, CEL2, CER1, CER2, CESA1, CESA2, CESA5, CHC1, CHR34, CHR38, CHX10, CHX18, CHX19, CHX2, CHX25, CHX26, CHX27, CIB1, CID11, CID13,
CID4, CIPK20, CIPK21, CIPK5, CKL13, CKX6, CLC-B, CLE19, CLE20, CLE41, CLE45, CLH1, CLPS3, CMPG2, CNGC1, CNGC14, CNGC16, CNGC8, CNX3, CO, COBL11, COBL7, COL2, COPT4, COR15A,
COR47, COS1, COX17, COX6B, CP1, CPK13, CPK15, CPK26, CPK31, CPK33, CPK6, CPL5, CPN20, Cpn60alpha2, CPNIFS, CPR5, CPSF30, CPSF73-II, CRB, CRCK2, CRD1, CRF10, CRF11, CRF2, CRH1,
CRK, CRK41, CRR28, CRS1, CRT1, CRU3, CSI1, CSLA03, CSLC12, CSLC6, CSN5B, CTF18, CTR1, CUC2, CUC3, CUE1, CUTA, CW14, CWINV2, CXE17, CXIP1, CXIP2, CYC3B, CYCA1;2, CYCA2;1,
CYCA3;2, CYCB2;3, CYCB3;1, CYCD1;1, CYCD3;1, CYCJ18, CYCP4;3, CYP5, CYP704A1, CYP705A15, CYP705A23, CYP705A4, CYP710A3, CYP718, CYP71A20, CYP71B26, CYP71B30P, CYP72A15, CYP76C6, CYP78A8, CYP79B2, CYP81D2, CYP81D4, CYP81F2, CYP96A11,
CYP96A3, CYP98A9, CYTC-1, DAC, DAD2, DAF1, DAR2, DAR5, DAZ2, DEG4, DEG8, DEL2, DGK4, DGL, DHS1, DIM1A, DIM1B, DJ1F, DML1, DML3, DMP1, DMR6, DNF, DOG1, DPB,
DPB2, DPBF2, DRB2, DREB2C, DRH1, DTX35, DWA1, E2F1, ECR1, ECS1, ECT6, ECT9, EDA18, EDA3, EDA31, EDA32, EDM2, EDS1, EDS16, EFE, EGY2, EIF2, EIF3C, EIF4A-III, EIN2,
ELC-Like, ELF4-L3, ELIP2, ELM1, ELP6, emb1513, emb2171, EMB2247, EMB2421, EMB2719, emb2735, emb2742, EMB2745, EMB2788, EMB3103, EMB3111, EMB3120, EMB3127, EMB3147, EML3, ENODL8, ENT6, EOL1, EP3, ER,
ER-ANT1, ERD2B, ERD9, ERF110, ERF53, ERF71, ERS1, Erv1, ESC, ESE3, ETC2, ETR1, EX1, EXO70E1, EXO70H5, EXPA11, EXPA12, EXPA24, FAB1, FAD2, FAD3, FAO3, FAR4, FBH4, FBW2,
FC2, FD1, FD3, FDM4, FER2, Fes1C, FH4, Fh5, FH6, FHY1, FIB2, FIM5, FIO1, FIP2, FIP37, FIS2, FKBP13, FLK, FLN2, FLS2, FMO, FMO GS-OX1, FP3, FPF1, FRL1,
FRS6, FRS7, FRS9, FT1, FUT2, FUT3, FUT8, FUT9, G6PD1, GA1, GA20OX2, GA2OX4, GA3OX3, GAD5, GAI, GALS1, GATA11, GATA20, GATA27, GATA5, GAUT11, GAUT4, GCR1, GDAP1, GDH1,
GDH3, GDPD4, GDU6, GGPS6, GH3.3, GH9B14, GH9B17, GH9B9, GID1B, GIF3, GIP2, GL2, GLC, GLCAK, GLP7, GLR1.4, GLR2.5, GLR3.3, GLUR2, GLX1, GMD1, GMI1, GolS2, GolS7, GONST1,
GONST2, GPAT7, GPP1, GPX1, GPX4, GRF12, GRF5, GRF7, GRIK2, GRP20, GRP5, GRV2, GRXC1, GSTF9, GSTL2, GSTL3, GSTT3, GSTU10, GSTU11, GSTU16, GSTU18, GT13, GT18, GT72B1, GTB1,
GTE6, GUS3, HA1, HA9, HAB2, HAC2, HAG1, HAG2, HAP13, HB-3, HB-8, HB2, HB27, HB31, HB33, HB40, HCF107, HD2B, HDA2, HDG3, HDG4, HEI10, HEMD, HEN1, HFR1,
HIPP20, HIS1-3, HIT1, HKL3, HMA3, HMT-1, HOL2, HON5, Hop1, Hop3, HP6, HPL1, HRS1, HS1, HSFB2A, HSFC1, HSP18.2, HSPRO2, HTA11, HTA7, HVA22E, IAA11, IAA16, IAA19, IAA2,
IAA29, IAA30, IAA32, IAA34, IAA5, IAA6, IAA8, IAGLU, ICME-LIKE1, ICR1, IDD11, IDD7, IDH-III, ILR2, ILR3, INO, IPT9, IQD13, iqd2, IQD24, IRX1, J11, J3, JAZ6, JMJD5,
JOSL, KAS III, KCS10, KCS2, KCS20, KCS4, KEA5, KEG, KIPK, KLCR2, KLCR3, LAP3, LBD16, LBD29, LBD5, LBD7, LCR15, LCR16, LCR20, LCR21, LCR23, LCR29, LCR3, LCR31, LCR41,
LCR5, LCR53, LCR6, LCR69, LCR80, LEA, LEA7, LETM1, LFR, LHCA1, Lhca5, LHCB2.1, LHCB4.1, LLG1, LNG1, LNO1, LOG6, LOG7, LOG9, LOJ, LON4, LPAT4, LPP2, LPP4, LPPbeta,
LPPepsilon2, LRL2, LRS1, LST8-2, LTP2, LUL1, LUP2, LUP5, LURE1.2, LYK4, LYM2, LysoPL2, MAD2, MAKR6, MAM1, MAP70-2, MAP70-3, MAPKKK13, MAPKKK17, MAPKKK18, MBD1, MBD5, MBF1B, MC6, MCCB,
MCM2, MCM9, MDAR4, MED21, MEE16, MEE25, MEE31, MEE40, MEE50, MEE55, MEE56, MEF22, MEF8, MEK1, MEKK1, MGP2, MGT1, MIF1, Mik, MIR156e, MIR157b, MIR162a, MIR164c, MIR168a, MIR169f,
MIR169k, MIR169l, MIR169m, MIR169n, MIR171a, MIR172b, MIR173, MIR395c, MIR399a, MIR399c, MIR399f, MIR400, MIR403, MIR824, MIR825, MIR835, MIR856, MIR857, MIR862, MIS12, MKK5, MLO2, MLP-300B, MLP31, MLP34,
MLP43, mMDH1, MMT, MOD1, MOS4, MPK18, MPS1, MRH6, MS1, MS3, MSH5, MST1, mtACP3, MTHFR2, MTK, MTO3, MTPA2, MUB1, MUR1, MUR3, MYB105, MYB16, MYB25, MYB36, MYB37,
MYB39, MYB46, MYB49, MYB60, MYB63, MYB69, MYB70, MYB73, MYB74, MYB82, MYB92, MYB99, MYC3, MYR1, NAC023, NAC048, NAC053, NAC058, NAC094, NAC1, NAC105, NAPRT1, NARA5, NBR1, NCRK,
NDA2, NdhM, NEET, NEK2, NEK5, NET1B, NF-YA1, NF-YA7, NF-YB12, NF-YB2, NF-YB5, NF-YC1, NF-YC11, NF-YC9, NGA1, NGA2, NHD2, NHL25, NHX1, NHX5, NIMIN1, NIP1;2, NKS1, NMNAT, NOA1,
NOI, NP3, NPQ6, NPU, NPY5, NRPB10, NRPB3, NRPD1A, NRPE5, NRPE7, NRT1.8, NRT1:2, NSF, NSP2, NTF2B, NUDT10, NUDT16, NUDT7, NUDX1, NUDX13, OASA2, OCT6, OEP16-3, OEP7, OFP16,
OFP17, OHP, OPR1, OPT4, OPT5, ORA59, ORC5, ORC6, ORG4, ORP1D, OTP43, OTP51, OTP86, OXS3, OZF1, OZS1, P1R3, P5CS2, PAA1, PAB1, PAB7, PAF2, PAH1, PAN, PANK1,
PANK2, PAO2, PAO3, PAP2, PAP8, PAR1, PARP1, PARP2, PBC1, PBP1, PDF1A, PDF2, PDIL1-6, PDIL5-3, PDLP1, PDR2, PDS3, PDV1, PDV2, PDX2, PEL1, PERK1, PERK11, PERK4, PERK7,
PES1, PES2, PEX1, PEX12, PEX19-1, PEX3-1, PFA-DSP1, PFA-DSP2, PFC1, PFI, PFK7, PGAZAT, PGRL1B, PGSIP4, PHB1, PHIP1, PHO1, PHO1;H1, PHO2, Phox3, Phox4, PHR1, PHS1, PHT1;4, PHT1;8,
PHT4;3, PHYB, PHYD, PI4K GAMMA 1, PIL2, PIP1B, PIP1C, PIP5K9, PIR121, PK1, PK3, PKDM7D, PKS4, PKT3, PLAT3, PLC1, PLC2, PLC8, PLDBETA2, PLDEPSILON, PLDGAMMA3, PLL3, PLP8, PMD1, PME2,
PMT5, PNG1, PnsB3, POK1, POLD4, POM1, PORA, PORB, PP2-A15, PP2-B11, PP2-B14, PP2-B15, PP2A-1, PP2A-2, PP2C5, PP2C52, PP2C74, PP2CA, PP5.2, PPa2, PPa4, PPC3, PPC4, PPD1, PPD6,
PPH, PPL1, PRA1.B5, PRA1.B6, PRA7, PRE5, PRF1, PRK5, PRMT10, ProT3, PRP2, PRR2, PS2, PSAG, PSAH-1, PSB27, PSBP-1, PSBX, PSBY, PSD, PSY1, PTAC14, PTAC2, PTAC6, PTB3,
PTM, PTR1, PTR4, PUB15, PUB17, PUB22, PUB24, PUB9, PUM10, PUM20, PUM5, PUP5, PUR ALPHA-1, PUR2, PUX3, PXN, PYD4, PYL7, PYM, PYR4, QPT, QRT1, QWRF6, RAB1A, RAB8C,
RABA5b, RABE1c, RABE1e, RABG3E, RABH1a, RABH1d, RAC6, RAD23B, RAD51B, RAD52-2, RAD9, RALFL12, RALFL19, RAN3, RAP, RAP2.10, RAP2.9, RARE1, RAV1, RBL10, RBL3, RBP47B, RCA, RCAR1, RCY1,
RD19, RD2, RD26, RDH2, RDM4, REF6, REME1, RGE1, RGF5, RGL3, RGP4, RHA2A, RHA3A, RHB1A, RHF1A, RHM1, RIBA2, RIBA3, RIC1, RIK, RIN4, RKD3, RKF3, RKP, RL2,
RLK, RLP1, RLP24, RLP28, RLP42, RLP46, RNL, RNR2A, RNS1, ROC7, ROH1, ROPGEF12, ROPGEF7, ROPGEF8, ROS4, ROXY2, RPB5C, RPK2, RPL10B, RPL18, RPN12a, RPN13, RPP27, RPS13A, RPS19,
RPS2, RR12, RR19, RR20, RR22, RRC1, RSH2, RSH3, RTFL17, RTFL19, RTFL22, RTFL7, RTFL8, RTM1, RTNLB13, RXF26, SAE1A, SAMC1, SAMTL, SAP5, SAP7, SAR2, SAUR15, SAUR36, SBT4.12,
SCAR2, SCD1, SCL13, SCL28, SCL3, SCPL12, scpl22, scpl42, SCR, SCRL16, SCRL23, SCRL3, SCRL5, SCRL6, SCRL9, SCRM2, SDC, SDG21, SDH5, SDN1, SEC1A, SEC3A, SEH, SERAT1;1, SERAT2;1,
SERAT2;2, SERAT3;2, SETH5, SGF29a, SGR5, SGT1A, SHM1, SHM4, SHN1, SHV2, SHV3, SHY2, SIB1, SIGC, SINAT2, SIP1A, SIS, SK13, SK5, SK8, SKIP2, SKP1, sks10, sks11, sks15,
sks17, sks18, SKU5, SLG1, SLP3, SLY2, SMG7, SMP1, SNF7.2, SNRK2.1, SNRK2.3, SNRK2.5, SNX1, SOS1, SOS3, SOT17, SP1L5, SPA3, SPC98, SPHK2, SPI, SPL1, SPL10, SPL14, SPL2,
SPL7, SPL8, SPL9, SPP1, SPPL3, SPX2, SQS1, SR1, SRF7, SRF8, SRO1, SS2, SSP, SSP4, STH, STI, STO, STOMAGEN, STP11, STP6, STT3A, STY1, STY17, SUP, SUS2,
SUT2, SUVH7, SUVR2, SUVR4, SWEET16, SYN4, SYP111, SYP121, SYP131, SYP43, SYP51, SZF1, TAA1, TAG1, TAR1, TASIR-ARF, TBL15, TBL18, TBL19, TBL24, TBL38, TCH3, TCP17, TCP2, TCP3,
TED3, TEL2, TEM1, TET11, TET13, TET14, TET17, TET9, TFIIIA, TFL1, THA2, THIC, THM1, TI2, TIM44-1, TIM50, TIP2;2, TLP-3, TLP5, TLP8, TMT2, TOC1, TOC159, TOC64-V, TOM6,
TOP1ALPHA, TOPP5, TPPB, TPPH, TPPI, TPR1, TPS11, TPS14, TPX2, TRE1, TRFL1, TRFL10, TRM10, TRM13, TRM18, TRM19, TRM21, TRM4, TRXF1, TRZ4, TSB1, TSM1, TSO1, TTN7, TUA3,
Tudor1, U12, U49.1, UAH, UBC13, UBC31, UBC4, UBP13, UBP16, UBP17, UBP21, UBP25, UBP26, UBQ12, UBQ3, UCC1, UCNL, UCP3, UDG4, UGE2, UGP1, UGT71B6, UGT72E3, UGT74B1, UGT74F2,
UGT78D2, UGT84A2, UMAMIT16-psi, UMAMIT30, UMAMIT4, UMAMIT40, UMAMIT45, UNE1, UP6, UPL6, UPP, UTR1, UVI4, UXS1, UXS3, VAMP711, VAMP713, VFB1, VHA-A1, VHA-A2, VHP2;2, VIM3, VIM4, VIP2, VTE5,
VTI13, WAKL4, WAKL6, WCRKC1, WCRKC2, WEB1, WES1, WHY1, WIP3, WOX5, WPP3, WRKY10, WRKY13, WRKY15, WRKY17, WRKY19, WRKY22, WRKY26, WRKY27, WRKY3, WRKY46, WRKY51, WRKY72, WSIP2, XIB,
XT1, XT2, XTH14, XTH24, XTH28, XTH31, XTH33, XTH9, XTR6, XXT4, XYL1, YSL5, YUC10, ZAT, ZCF61, ZF14, ZFN3, ZFP2, ZFP5, ZFP8, ZIP4, ZML1, ZPR4

Regulon: ARF2 binding targets
Family: ARF
Product: auxin response factor 2
GEO sample: GSM1925138
